Organism: Homo sapiens
Source: Rat Genome Database disease ontology annotations
Evidence codes: EXP inferred from experiment; IAGP association of genotype and phenotype; ISO sequence orthology; ISS sequence or structural similarity

Genes annotated directly (2):
- AR (androgen receptor): ISO PMID:16245160
- WT1 (WT1 transcription factor): EXP from CTD; IAGP from ClinVar; IAGP from OMIM; 23 more

Disease: Denys-Drash syndrome
A syndrome that is characterized by the association of diffuse mesangial sclerosis (DMS), male pseudohermaphroditism with a 46,XY karyotype, and nephroblastoma that derives from an abnormality in the WT1 gene (Wilms' tumor suppressor gene).
Identifier: DOID:3764
Synonyms: DDS; Drash syndrome; nephropathy, Wilms tumor, and genital anomalies; pseudohermaphroditism, nephron disorder and Wilms' tumor; Wilms tumor and pseudohermaphroditism; Wilms tumor and pseudo- or true hermaphroditism
Parent terms: is a autosomal dominant disease; is a nephroblastoma; is a syndrome; is a 46, XY Disorders of Sex Development
